Set: MZ in medial temporal-occipital cortex
Species: Homo sapiens
Database: Harmonizome dataset Allen Brain Atlas Prenatal Human Brain Tissue Gene Expression Profiles
Set type: tissue
Association: gene-tissue associations by differential expression of gene across tissues
Measurement: gene expression by microarray

High expression (736):
LENG9, TAF1C, ABCC3, CRYBB2P1, PDPR, FXR2, OR4C11, ALDH18A1, HIVEP1, KDM2A, TSPO2, EBI3, IGHG4, TINAGL1, LRRC15, KY, AGO1, OR6K2, POP1, TADA2A, ODAD1, SCGB2B2, HCG18, PCDHB19P, MED13L,
POM121L8P, ZNF512, SLC67A1-AS, WDR44, AREL1, RSPRY1, EPB41L5, BCDIN3D, TOMM20L, HJV, NBPF8, SCYL2, SFXN1, HES2, PCDHB9, ZNF772, NBPF10, NBPF11, DNAJC5, CCDC9B, DCAF8L1, PBRM1, NBPF3, SLAIN2, SEMA3G,
MGC27382, ZCCHC14, SMG1, TAS2R1, GRID2IP, XAGE3, DDX17, ANKRD13B, KCNQ1OT1, LOC344593, DHX33, MAGEA8, FCRL1, SH3PXD2A, FAU, UPK3A, WAC-AS1, HMGB4, DCX, ZNF726, NBPF15, CYTH1, LOC391322, POTEJ, PEDS1-UBE2V1,
CGGBP1, RPL10, KIF26A, TNXB, PDZD8, STING1, LOC100130507, ZNF251, PRR15, FLJ25758, LOC100129104, SLX4, SYT8, ZNF731P, AGO4, RNPC3, ARPIN, ZNF641, CSF2RA, BRWD3, ITLN2, DPY19L2P2, KLHL6, ZNF628, TMEM179,
PPP1R3F, USP30, JPX, RANBP10, HNRNPU, LINC00602, SYCN, LINC00907, GAPDHS, BOD1L1, DDT, ZNF160, TSC22D2, IGBP1, ADAMTS13, PPP1R3G, CCNT1, HDAC4, ASIC3, PSMA7, TNF, POLRMT, LYST, SCP2D1, NTN5,
RPS26P11, HMBOX1, GNGT2, FCER1A, TXK, TMC8, DYNC1LI2, LOC100289026, SNTN, PCDHGB2, BCL2L2, EYA1, LOC728673, ICMT-DT, GTSF1, MAML1, ZFAT, ASZ1, GIT2, UCA1, RPL37, CEP57, ZNF100, C18ORF21, RPS14,
INTS6, THSD7A, NCOA3, P2RX7, RELN, ZNF254, VWA5B2, ITIH6, LPAR1, CLDND2, JOSD1, MAP3K2, ZNF138, FAM25A, TRIM65, RPS19, PLGLB1, USP38, P2RY12, SAMD1, ZNF678, CXCR2, ZNF101, SPINK5, PCDHA9,
CDK11A, NKX2-1, ZNF675, VPS37B, HNRNPUL1, IQCF2, SRFBP1, B4GALNT2, IL17C, CDC23, CBLC, LYG2, PARGP1, TRIM16L, RPL6, RPS28, DDX10P2, POGZ, UVRAG, RNGTT, ANGPTL5, SLC30A5, FAM221B, ZNF91, ZKSCAN7,
NOPCHAP1, TMCO2, IPO4, DKKL1, SEPTIN7P2, C11orf40, HUWE1, OAS2, SLC2A9, LOC100132005, SACK1H, SPNS3, SORCS3, ZKSCAN1, NFYC-AS1, VASH1, EIF3H, ZSCAN12P1, RBP5, SH2D1A, THSD7B, ZNF519, CDK13, TRIM64B, KLRC4,
NAG18, CDH26, IAH1, KRTAP4-8, COXFA4L3, ZNF492, FAM228A, CSNK2A3, MYO1B, ZNF681, PIK3R2, DNAJC18, TBC1D16, KRTAP4-5, ARFGEF1, ZNF768, XIST, LTO1, ERC2-IT1, TRIM28, PCBP1-AS1, PCARE, LINC00921, PPTC7, ALDH8A1,
MIR9-2HG, TTC3, SUSD3, PCGF3, DNAH17, GBGT1, EXOSC1, NOA1, PAK4, SLC52A3, DEFB1, GEMIN5, ARHGAP21, ZNF157, RPL17P50, ZBTB26, MRPL48, PGF, TCF20, RPL23AP82, TP73, RPL4, LOC392264, BEGAIN, SLC2A14,
UTP11, FBXO25, USP34, PRDM2, ZNF430, USP36, EMCN, PPP4R3A, DND1P1, RPL28, SH2D7, SPATA9, RPS8, ELANE, ADNP, MAPK8, FAM215A, LOC199882, ZNF154, EN2, AZU1, TAF15, RPS15, LOC100132658, COX20,
WDR48, RPL34, LINC00619, GATAD2A, NPHS2, NFAT5, SPANXB1, LOC100287430, RPS13, LINC00942, ZEB1, MED21, SAP18, ZNF770, SET, KRT80, TAF4, ZNF595, DNAJC5B, EGLN1, NDUFAF2, RABL6, ZNF598, ALMS1P1, TSR2,
C12orf57, PTPRD, LOC100506282, CHMP3, DEDD, NUTM2F, ELK4, VTI1A, DDX6, TGM7, NBPF1, GOLGA2P3Y, POLR1D, KRABD2, FAM76B, SPIRE2, RALGAPB, ZNF600, IRX6, DAZAP1, CELA3A, HPX, CILK1, HHEX, ERBB4,
FILIP1L, GSPT1, IGFL2, PTCHD4, CLDN19, WNK1, FERMT3, C14orf93, ZNF117, TMEM184A, RSPH14, SLC25A6, GPR183, LOC730110, RBM14, CARNS1, NOTCH2NLA, CEP350, ACVR1B, PIDD1, DPH2, FSCN3, RPL7, SLC25A34, RBBP4P1,
DEFA4, SIGLEC14, MAX, CEP290, SREK1IP1, FBRSL1, AMER2, GPR171, NPY6RP, MIR4453HG, CSNK2A1, EP300, TMEM174, TMEM69, PURA, ARIH2, TEX14, TNFRSF11A, NSA2, LOC100131294, KDM5A, TAS2R19, GOLGA6L5P, PFKFB1, GRAP2,
SPMIP4, RPL13, PHF3, SNHG7, CAMSAP1, FNDC8, ARHGEF35, PSMA3-AS1, MCF2L, RNF168, NPAS1, GOLGA8J, CIITA, ANP32AP1, RNF180, ZNF56P, TAOK1, NUP58, STAG3L2, ETV3, CNOT6, RIMKLA, B4GALNT4, OLR1, JPH4,
USP47, PSTK, ABHD17B, TANC2, UQCRHP2, MPRIP, ASH1L, MROH7, LOC441601, QSOX1, TOPORS, C1QTNF4, BTNL2, ZNF733P, SERPINB9P1, UNKL, SERPINF2, ERMN, JPH1, THAP1, RNF31, TSLIG3B, PPIAL4A, GTF2H5, ZNF728,
BRD10, NONO, RPS5, ZNF85, EIF4B, IREB2, KIF1C, KDM7A, NRG2, FGF13, HERPUD1, ZNF737, FCAR, VPS37A, PHF20L1, ZNF43, ZNF962P, NRIP1, MTMR7, TENT4A, SEPTIN7, TRIM41, TGFB3, RPS21, ZNF304,
CDX1, IPO9, ZNF730, KCNJ2-AS1, ZNF66, IL10, SPDYC, KCTD5, VARS2, LOC220729, RBM22, EIF2S3, ADRA2C, CEP95, MCUR1, FAAP100, WFDC5, ADAR, MYCBPAP, LOC399900, AK9, PELI3, HEXD, LRRC45, GUCA2B,
FN3K, AP4E1, ZNF699, PAQR6, EIF2A, DNAAF5, TMED6, CD276, GABPB2, FAM78A, USP15, RPL13AP6, SCGN, CLRN2, ABCD2, PMFBP1, ZBTB43, DCAKD, SUPT16H, SUN1, ACY3, THAP6, STRC, USP46-DT, NUDT16,
HTR3A, TRPV1, FOXN3, MXD1, RPL7A, KRT5, GOLGA6L9, IL20RB, ZC3H6, SSBP4, LUZP4, COX7A1, TSPYL5, YTHDC1, SHPRH, ZNF92, SMUG1, LOC390282, AKAP9, CSDE1, TDRD3, TPR, SFN, CYP27B1, BMP1,
RBMX2, CYP3A5, CRIM1, RPL3, GMFG, ARHGAP28, RB1CC1, DAB2IP, COX6A1, TCEANC2, TMEM119, OR10G7, STRBP, ZNF800, TTLL10, ZBTB2, ZFC3H1, KLHL35, ATF2, KRT4, GP1BB, GOPC, ARB2A, ZNF507, ZNF644,
PEX6, ZNF141, RNF126, NPIPA5, LPIN2, RPL18, EIF3F, IFI44L, SLC10A5, SLC25A42, RPS4X, LRRC3, ARHGEF25, TCF4, PACS2, PTPN11, SLC25A25, LOC389607, KCTD7, KRT79, ZNF318, MYORG, BLTP1, ATP4B, TMEM272,
RGS5, ENTPD1, PHF1, NCF2, ZNF652, SAMD14, SETD2, PLA2G2A, FASTKD5, TRIM16, FOXL1, RPL36A, LRP6, VCF2, ZNF607, RPP21, ULK2, ROR1, DVL1, HHATL, RIOK1, GLTPD2, ZNF436, TPO, GPATCH8,
RAB13, ZNF429, ZNF587, LRP3, CCNT2, PRR21, CDK11B, PPP1R12A, BAZ2A, ZNF300, TGFBR2, BLOC1S1, COL3A1, TPGS1, ALX3, TRRAP, NNT, ZNF326, GOLGA4, ENTPD5, ZNF285, DNASE1, AGO2, IGF2BP3, STATH,
EIF5A, TMC1, SNED1, RPL23AP32, FBL, ZNF479, GZF1, FYB1, WDCP, STX6, EIF3L, TAB2, COX5B, TTLL5, ACACA, APBB1IP, ANP32D, ARL11, UNC79, ESRRA, ZNF281, LINC00654, ZNF788P, TMEM95, PGPEP1,
ITGA8, COMMD6, CSF1R, CRLF2, CXCR2P1, LOC114224, FBXO31, RPL23AP53, REXO1L1P, EIF3LP3, CUX2, PIK3CD, PTEN, RAC3, SMG1P7, NSUN3, FBXW4, LOC729839, LST1, TOMM7, LY6K, DIS3L2, CXorf38, MEIG1, PCDHGB5,
MIER3, MACF1, DYNLT2, RPL17, NRG3, ZNF687, RPS17, CTCF, SETD1B, MCM3AP, TEX264, LOC388849, SLCO6A1, DNAJB8, CYP4F2, ZDHHC18, BROX, PPP1R12C, LOC728175, EPB41L4A-AS1, MRPL30, PECAM1, ANP32BP1, FCN3, CLPB,
USP13, SNHG29, SUPT20H, WAPL, SIGLEC8, CSAG1, FBXW4P1, NACA, CFAP53, BMS1P1, ACTR8

Low expression (592):
CIMAP1A, MGAT4D, ZNF517, RAD54B, CCDC166, FERD3L, OR56B1, AVPI1, MAOB, CD96, ASPDH, CYP1A1, STGC3, PTCRA, TXNDC2, CDHR1, CCNA1, ADAMTS10, KRT74, ADGRG3, MEST, ROPN1, DCAF15, CEACAM1, ITM2C,
ADORA2A-AS1, NBR2, ADAM2, ITGA9, GPR45, ZNF346, MICU2, DNAL1, TFCP2, C22orf23, UNC93B1, KRTAP5-5, ACSM2B, ZC2HC1C, LCA5L, CCL15, DNAH3, MED18, VSIG2, FKBP8, ZSWIM1, GZMH, OR5I1, ISX, GML,
STK36, NKX2-6, ACSL6, HABP4, UGT3A1, CT47A3, RGS9, SIGLEC17P, COG7, DLEC1, GJA10, ZNF844, LDHD, CCR6, MAP4K1, ZDHHC5, NEU2, GABRQ, PRLR, MRGPRG-AS1, KANK2, LOC100132319, CCNP, FAM227B, SUGT1P4-STRA6LP-CCDC180,
ZNF19, OR5T3, OR2L8, KLHDC9, ZBED2, IL36RN, TAAR6, LOC284912, CD274, PRSS42P, TRPV4, MAML3, NDUFB3, NPHP1, CLRN3, CNBD1, SHLD2, PANX3, SPAG8, PIGV, NDUFC2, TCF21, MORC1, MRNIP, SUSD2,
OR8H2, MED24, ABCA6, PTK7, RIPK3, MUL1, GATA2, ACKR2, ESPNL, CCDC73, SPR, CENPE, TNP2, GP9, FAM182B, LMF2, OR6V1, GPR137, EFHC1, UFSP1, CDHR2, OTOR, MFSD11, SIAE, MED15,
CLDN9, DCBLD1, SPATA19, KCNIP2, LINC01465, B3GNT1, BTBD16, CRB2, MME, BBS1, THEM4, LRP11, SCUBE1, OR13F1, TEX55, IFNG, ETV4, DDX51, TGM5, RTL3, SEL1L2, NKAP, CFAP161, COX7B2, TMEM168,
IL4, MMP9, ASB1, PIWIL2, HDDC3, OR1F2P, HSPA9, FBXO4, HEXB, RYR1, PRXL2B, NLRC5, OR2Y1, PLOD3, IFNA1, ZBTB9, DNAJA3, ERLN, EEF2KMT, RBBP8NL, FIGLA, TMEM207, ERGIC1, GLYATL3, MSMB,
CIP2A, GYG2, NFATC4, DSCR8, FARP2, POPDC3, PRSS56, NIM1K, ZFP2, EGR3, OR52A1, DLEU2, LMX1B, SEPTIN4, LHX3, CAPN9, NTPCR, C2CD5, EFCAB12, STAB2, LRCH3, PAEP, FLCN, PLAC1, ATP10B,
WASHC2C, THSD4, DXO, MGAT4C, NUBP1, RXRB, NUDT8, HOOK2, KRTAP3-2, METTL27, SAMD15, BCAT2, STX1B, SIK2, LOC100130691, EPHX1, FA2H, FAM86JP, MRGPRX4, COX11, C6orf47, ALG1, PROK1, PTPRA, KMT5C,
ANO6, OR4D9, KREMEN2, SPANXN2, CHMP4B, SMCO2, POFUT4, ACSM6, KICS2, CMTM8, HDHD2, ARHGDIA, NAT14, MROH1, SIX5, ASTN2, ZMIZ1, SLC50A1, PRCD, CYP2A6, CSHL1, DCTN1-AS1, NR2C1, AHCYL2, TCAF2,
HLA-DQB2, RFX4, SULT2B1, DPAGT1, DNM1P46, FLJ37201, DHDDS, KIF9, OR7G1, HYCC1, SOS2, DHRS12, EMC9, KRT10, KCNJ5-AS1, GRB7, ZNF365, RNASE9, ATE1, ZDHHC7, TFPT, NRBP1, INPPL1, ATP23, TMEM185B,
DIXDC1, SAR1A, VIT, DMP1, SYP, GPR35, CYP2B7P, POTEI, AZIN2, GAFA1, RAB36, ACYP1, NMB, ARAP2, RIBC1, CASP12, CENPS, IL36A, NAE1, OR2AE1, PARS2, FAM161B, CPLANE2, GANAB, EVPLL,
GLMP, CHPF, CAPS, FGL2, PLCH1, TPI1, IP6K3, CHAC1, SRRD, TCEA2, MIP, TRPM5, MTLN, FSTL3, L3MBTL2, CEL, CBY1, CDK15, SMCO3, TRAPPC1, BRS3, CFAP100, ACOT6, RHOT1, NCF1C,
ABHD4, SPRR4, FAM223A, LCE2B, MESP2, ATP8B2, STX4, DNAJB1, RNF26, ACAA1, POU2AF3, MEP1A, DNAJC28, BRDT, CCL18, KRT9, MEIOB, ADK, TRIM66, RRM2B, SDCBP2, TADA1, ANKRD53, ZNF385B, NPNT,
NLRP5, LINC00593, WDR19, OR2Z1, SLC25A51P1, NHLRC1, TNFSF11, MYBL2, SIKE1, POLR2D, CFAP141, GCAT, TREX1, SOD2, NUBPL, OR2L2, CSN1S2AP, BCKDHB, OR6T1, LINC00588, NDRG4, RABGEF1, CNDP2, MRPL4, SATL1,
OR2H1, C11orf52, BUB1B, NME5, RAD51B, CACNA1A, SPAM1, TRIM72, FBP1, ALB, LRRTM3, RETREG2, ART3, SOCS1, PSRC1, GTF3C1, RHBDF1, NR5A1, TMEM107, ROPN1B, PRXL2C, LINC02873, E2F7, SMIM1, HAO2,
CTSLP6, PLA2R1, LYZL1, PHEX, SLC10A2, CLPTM1, SPIN4, SGSH, ATP1A3, AQP6, ZNF804B, ALLC, PNPLA1, SORCS2, NMNAT1, APOB, BTN1A1, RPS6KA4, CRACR2A, RTL9, ABCF3, DUSP14, ETFA, SAPCD1, PAXIP1-AS2,
OPA3, UQCC3, SPMIP8, NR1D2, NQO2, SYNGR2, PDRG1, GLT8D2, NUDT12, TTPA, CMYA5, RORC, SNTB1, NXF2, DUT, SLITRK5, ZNF691, ATP5MC3, USF1, OR2AG1, TMEM233, MDGA1, C8orf33, MBD3L3, C9orf57,
B9D1, SLCO4C1, OR8I2, SASS6, LRPAP1, TSNAXIP1, OR4X2, NANOS2, SEC16B, NIPAL4, PATL1, ARSI, PPP3R1, OR1G1, CMC2, CNR2, CNTNAP3, PROM1, CRISPLD2, KRT16, MMACHC, GDF6, DUSP13B, SEPTIN14, C6orf141,
RGSL1, DAW1, RCE1, OGFR, SMPD2, ACTRT1, GATD3, BCL2A1, OIP5, NR1H3, LINC00937, STUM, AKR1B10P1, ASH1L-AS1, HLA-DQB1, PLEKHA8, LIAT1, SUGCT, MATN1, STPG1, CARINH, ANKS3, ZMPSTE24, WNT16, PHACTR2,
DYNC2I2, AUNIP, USP32P2, SLC49A4, UST, FOXN1, TEF, TEDC1, SLIT3, PIERCE2, SLC67A2, FLT3, KLHDC8A, SGPP1, MANSC1, CDH6, YIPF1, OXER1, EPHX3, RHEB, C6orf118, MUSK, XYLB, HSD17B8, OR7D2,
SLC26A11, CT47B1, STX17, KCTD14, JMJD4, LYPD3, BRPF3, MDK, CXorf65, SERPINB8, CGN, PLXNB1, PSORS1C1, TREH, NUDT16L1, ARHGEF17, ANO7, TMEM42, KIRREL3-AS3, PARN, RPL23AP64, CLEC18B, GLYAT, RNF183, MYO15A,
TRIM61, MROH2A, SASH1, ADAMDEC1, CCL28, LRRC37A3, NAP1L5, ZNF621, FOXI2, TRIM60, TNFAIP1, RPUSD3, RNF146, CXCL1, SESN1, TRPM4, YPEL4, KCNB1, MED29, JHY, SLC7A4, THUMPD3, SPON1, HLA-H, ASB12,
C1orf116, LINC01116, HAO1, SYN1, CLPSL2, ELMOD2, SLC19A4P, OR2C1, KLHL31, BDKRB2, DNAJC21, ARMCX2, AGER, GDAP1, SLC17A9, ARHGEF10, PLEKHG1
